# Cerebellar edema

Organism: Homo sapiens
Source: Human Phenotype Ontology gene annotations

Swelling from fluid accumulation (serous fluid infiltration into the interstitial space) in the cerebellum.

Genes with this phenotype in their diseases (3):
- NAXD (NAD(P)HX dehydratase): NAD(P)HX dehydratase deficiency (ORPHA:555402, occasional)
- NAXE (NAD(P)HX epimerase): encephalopathy, progressive, early-onset, with brain edema and/or leukoencephalopathy, 1 (OMIM:617186, 8/12)
- SCN2A (sodium voltage-gated channel alpha subunit 2): episodic ataxia, type 9 (OMIM:618924, 1/1)

Identifier: HP:0030915
Synonyms: Edema of the cerebellum; Oedema of the cerebellum
Parent terms: is a Abnormal cerebellum morphology
